# ENY2

Organism: Homo sapiens
Source: miEAA, NPInter mature

microRNAs (24):
hsa-miR-6866-3p hsa-miR-155-3p hsa-miR-3167 hsa-miR-142-3p hsa-miR-381-3p hsa-miR-758-3p hsa-miR-485-3p hsa-miR-493-5p hsa-miR-154-3p hsa-miR-146a-3p hsa-miR-129-5p hsa-miR-1298-5p hsa-miR-300 hsa-miR-4458 hsa-miR-876-5p hsa-miR-146b-5p hsa-miR-188-3p hsa-miR-196b-3p hsa-miR-4500 hsa-miR-369-3p hsa-miR-487a-3p hsa-miR-539-3p hsa-miR-324-3p hsa-miR-7153-5p
